Gene list: negative regulation of protein complex disassembly
Species: Homo sapiens
Database: Harmonizome dataset GO Biological Process Annotations 2015
Description: Any process that stops, prevents, or reduces the frequency, rate or extent of protein complex disassembly, the disaggregation of a protein complex into its constituent components. (Gene Ontology, GO_0043242)
Link: http://amigo.geneontology.org/amigo/term/GO:0043242
Set type: biological process

Genes (59):
CLASP1, CCNB1, MID1IP1, SPTBN4, CAPZA2, CKAP2, CAPG, ARHGEF2, HDAC6, SPTAN1, SPTBN2, KATNB1, DMTN, TMOD2, AURKA, TMOD1, EML4, AURKB, IRAK3, LMOD3, BMERB1, LMOD1, VILL, ADD1, APC,
SCIN, TNF, CAPZB, CAPZA3, CLASP2, SHROOM2, SPTBN1, MAP6D1, PLEKHH2, SPTBN5, EPS8, PER2, GSN, VIL1, SBDS, SLN, SPTA1, TRIOBP, FGF13, TMOD3, LMOD2, RDX, ADD2, LIMA1, SPECC1L,
CAPZA1, TWF2, TRIM54, CIB1, SPTB, STMN2, TMOD4, AVIL, MID1
